Organism: Mus musculus
Source: MSigDB 2026.2.Mm, GO molecular function

Members (26):
Kctd17 Ccdc22 Klhl21 Skp1 Gmcl1 Asb2 Anapc11 Prkn Kctd5 Dcun1d1 Dcun1d2 Dcun1d5 Kctd2 Btbd1 Kctd21 Kctd9 Dcun1d3 Dcun1d4 Rbx1 Rnf7 Ddb1 Klhl36 Klhl9 Rnf7l Kctd6
Klhl3

Gene list: GOMF_CULLIN_FAMILY_PROTEIN_BINDING
cullin family protein binding
Exact source: GO:0097602
